# MP_INCREASED_SUSCEPTIBILITY_TO_KIDNEY_REPERFUSION_INJURY

Organism: Mus musculus
Source: MSigDB 2026.2.Mm, Mammalian Phenotype Ontology

an increased likelihood or extent of damage to the kidney when the blood supply is restored after a period of ischemia

Members (6):
- Cldn2 (claudin 2)
- Cr1l (complement C3b/C4b receptor 1 like)
- Cd59a (CD59a antigen)
- Adora1 (adenosine A1 receptor)
- Tgfb1 (transforming growth factor, beta 1)
- Smad3 (SMAD family member 3)

Exact source: MP:0004041
